invasive growth in response to heat
Candida albicans SC5314, Gene Ontology annotations

The growth of colonies in filamentous chains of cells as a result of an increase in temperature.

Identifier: GO:0036165
Synonyms: invasive growth in response to elevated temperature; invasive growth in response to high temperature
Parent terms: is a filamentous growth of a population of unicellular organisms in response to heat; is a invasive filamentous growth
Aspect: biological process
Evidence codes: IMP mutant phenotype

Genes annotated directly (1):
- GPA2 (guanine nucleotide-binding protein subunit alpha): acts upstream of or within, IMP PMID:12477787
